Organism: Drosophila melanogaster
Source: Gene Ontology annotations
Aspect: cellular component
Evidence codes: IBA biological aspect of ancestor

Genes annotated directly (2):
- sp3 (spermathreecae): is active in, IBA
- Chc (Clathrin heavy chain): is active in, IBA

Further genes annotated to more specific terms (7):
- AP-1-2beta (Adaptor Protein complex 1/2, beta subunit)
- AP-2alpha (Adaptor Protein complex 2, alpha subunit)
- AP-2mu (Adaptor Protein complex 2, mu subunit)
- AP-2sigma (Adaptor Protein complex 2, sigma subunit)
- BicD (Bicaudal D)
- stnB (stoned B)
- VAChT (Vesicular acetylcholine transporter)

GO term: clathrin-coated endocytic vesicle
A clathrin-coated, membrane-bounded intracellular vesicle formed by invagination of the plasma membrane around an extracellular substance.
Identifier: GO:0045334
Parent terms: is a clathrin-coated vesicle; is a endocytic vesicle
Child terms with annotated genes: clathrin-coated endocytic vesicle membrane (7)
